Organism: Nakaseomyces glabratus CBS 138
Source: Gene Ontology annotations
Aspect: biological process
Evidence codes: IEA electronic annotation

Genes annotated directly (1):
- CAGL0K06017g: acts upstream of or within, IEA

GO term: positive regulation of TORC2 signaling
Any process that activates or increases the frequency, rate or extent of TORC2 signaling.
Identifier: GO:1904515
Synonyms: positive regulation of TORC2 signal transduction; up regulation of TORC2 signal transduction; up regulation of TORC2 signaling; up-regulation of TORC2 signal transduction; up-regulation of TORC2 signaling; upregulation of TORC2 signal transduction
Parent terms: is a positive regulation of TOR signaling; is a regulation of TORC2 signaling
Regulates: positively regulates TORC2 signaling
